positive regulation of transcription by RNA polymerase I
Candida albicans SC5314, Gene Ontology annotations

Any process that activates or increases the frequency, rate or extent of transcription mediated by RNA polymerase I.

Identifier: GO:0045943
Synonyms: positive regulation of transcription from Pol I promoter; positive regulation of transcription from RNA polymerase I promoter; up regulation of transcription from RNA polymerase I promoter; up-regulation of transcription from RNA polymerase I promoter; upregulation of transcription from RNA polymerase I promoter
Parent terms: is a regulation of transcription by RNA polymerase I; is a positive regulation of DNA-templated transcription
Regulates: positively regulates transcription by RNA polymerase I
Child terms with annotated genes: positive regulation of transcription of nucleolar large rRNA by RNA polymerase I (1)
Aspect: biological process
Evidence codes: IBA biological aspect of ancestor

Genes annotated directly: involved in, IBA (6):
- CAALFM_C210700CA (uncharacterized protein)
- UTP15 (snoRNA-binding rRNA-processing protein)
- NAN1 (Nan1p)
- JIP5 (Jip5p)
- CAALFM_C601040CA (RNA helicase)
- CAALFM_C114080WA (snoRNA-binding rRNA-processing protein)

Further genes annotated to more specific terms (1):
- PWP1 (rRNA-processing protein)
